# familial hyperinsulinemic hypoglycemia 2

Organism: Homo sapiens
Source: Alliance of Genome Resources disease annotations
Evidence codes: IAGP association of genotype and phenotype

A hyperinsulinemic hypoglycemia characterized by autosomal recessive inheritance of severe hyperinsulinemic hypoglycemia that is resistant to diazoxide treatment that has material basis in mutation in the KCNJ11 gene on chromosome 11p15.1.

Associated genes (1):
- KCNJ11 (potassium inwardly rectifying channel subfamily J member 11): implicated, IAGP

Identifier: DOID:0070218
Synonyms: autosomal recessive hyperinsulinemic hypoglycemia due to Kir6.2 deficiency; HHF2
Parent terms: is a autosomal dominant disease; is a autosomal recessive disease; is a hyperinsulinemic hypoglycemia
